Golgi-associated vesicle biogenesis
Homo sapiens, Enrichr library BioPlanet 2019

Set type: genes taking part in a curated pathway
Resource: https://tripod.nih.gov/bioplanet/

Genes (20):
AP1G1 BLOC1S4 CLTC DNAJC6 CLINT1 ARRB1 DTNBP1 DNM2 ARF1 CLTA PUM1 NAPA BLOC1S1 BLOC1S6 BLOC1S3 SH3GL2 HSPA8 TXNDC5 AP1B1 SH3D19
